Organism: Danio rerio
Source: Gene Ontology annotations
Aspect: molecular function
Evidence codes: IBA biological aspect of ancestor; ISS sequence or structural similarity

Genes annotated directly (3):
- tp53 (tumor protein p53): enables, ISS
- fxr1 (FMR1 autosomal homolog 1): enables, ISS
- alkbh5 (alkB homolog 5, RNA demethylase): enables, ISS

Genes annotated directly: enables, IBA (6):
- edc3 (enhancer of mRNA decapping 3 homolog (S. cerevisiae))
- edc4 (enhancer of mRNA decapping 4)
- si:ch211-274p24.2 (si:ch211-274p24.2)
- mki67 (marker of proliferation Ki-67)
- myoz1b (myozenin 1b)
- spata18 (spermatogenesis associated 18)

GO term: molecular condensate scaffold activity
Binding and bringing together two or more macromolecules in contact, permitting those molecules to organize as a molecular condensate.
Identifier: GO:0140693
Synonyms: phase separation nucleation activity; phase separation nucleator activity
Parent terms: is a protein-macromolecule adaptor activity
